resistance to chemicals: decreased (calcium(2+))
Candida albicans SC5314, Candida Genome Database phenotype annotations

Parent terms: is a resistance to chemicals: decreased

Genes whose perturbation gives this phenotype (5):
- MIT1 (mannosylinositol phosphorylceramide synthase catalytic subunit): null, homozygous diploid, classical genetics PMID:15347680
- RTG3 (Rtg3p): null, homozygous diploid, classical genetics PMID:24606409
- CNB1 (calcineurin regulatory subunit B): null, homozygous diploid, classical genetics, physiological calcium concentrations in serum account for the toxicity of serum against this mutant PMID:16113294
- CMP1 (calcineurin catalytic subunit A): null, homozygous diploid, classical genetics PMID:16790813; null, homozygous diploid, classical genetics PMID:12753189
- CRZ1 (DNA-binding transcription factor): null, homozygous diploid, classical genetics PMID:16044281; null, homozygous diploid, classical genetics PMID:16468987
